# neuroblastoma cell

Organism: Rattus norvegicus
Source: TISSUES (Jensen lab), knowledge channel; confidence from 1 to 5
Aspect: BrendaTissueOBO

Malignant tumour cell derived from primitive ganglion cells. Mainly a tumour of childhood. Commonest sites are adrenal medulla and retroperitoneal tissue. The cells may partially differentiate into cells having the appearance of immature neurons.

Genes annotated directly (2):
- Erbb2 (erb-b2 receptor tyrosine kinase 2): confidence 4, UniProtKB-RC
- Txnrd1 (thioredoxin reductase 1): confidence 4, UniProtKB-RC

Identifier: BTO:0000931
